Organism: Homo sapiens
Source: CellMarker 2.0
Tissue: Brain
Condition: normal

Marker genes (3):
- HLA: experiment (PMID 31368890)
- CD68 (CD68 molecule): experiment (PMID 31368890)
- TMEM119 (transmembrane protein 119): experiment (PMID 31368890)

Cell type: Activated microglial cell, Brain
Papers: Multiplexed imaging of immune cells in staged multiple sclerosis lesions by mass cytometry. eLife 2019 (PMID 31368890)
